Organism: Homo sapiens
Source: Rat Genome Database disease ontology annotations
Evidence codes: EXP inferred from experiment; IAGP association of genotype and phenotype; IEP expression pattern

Genes annotated directly (27):
- ALOX5 (arachidonate 5-lipoxygenase): IAGP PMID:14749922
- CACNG6 (calcium voltage-gated channel auxiliary subunit gamma 6): susceptibility, IAGP PMID:20860846
- CCR3 (C-C motif chemokine receptor 3): EXP from CTD PMID:20485159; IEP PMID:20022477
- CYSLTR1 (cysteinyl leukotriene receptor 1): EXP from CTD PMID:16502481; IEP PMID:17641958
- CYSLTR2 (cysteinyl leukotriene receptor 2): EXP from CTD PMID:16502481; IAGP PMID:15970796
- FANCC (FA complementation group C): IAGP PMID:21670957
- HLA-DPB1 (major histocompatibility complex, class II, DP beta 1): EXP from CTD PMID:16502481
- HLA-DQA1 (major histocompatibility complex, class II, DQ alpha 1): susceptibility, IAGP PMID:25975240
- HLA-DQB1 (major histocompatibility complex, class II, DQ beta 1): susceptibility, IAGP PMID:25975240
- HLA-DRB1 (major histocompatibility complex, class II, DR beta 1): susceptibility, IAGP PMID:25975240
- HLA-DRB3 (major histocompatibility complex, class II, DR beta 3): susceptibility, IAGP PMID:25975240
- HLA-DRB4 (major histocompatibility complex, class II, DR beta 4): susceptibility, IAGP PMID:25975240
- HSPA1B (heat shock protein family A (Hsp70) member 1B): susceptibility, IAGP PMID:23392055; IAGP PMID:31131755
- IL4 (interleukin 4): susceptibility, IAGP PMID:20921925
- LTC4S (leukotriene C4 synthase): EXP from CTD PMID:10970818; IAGP PMID:10970818; IAGP PMID:9393345; 1 more
- MS4A2 (membrane spanning 4-domains A2): EXP from CTD PMID:16502481
- POSTN (periostin): EXP from CTD PMID:18391768
- PTGDR2 (prostaglandin D2 receptor 2): EXP from CTD PMID:20485159; IAGP PMID:19796209
- PTGER2 (prostaglandin E receptor 2): EXP from CTD PMID:16502481; IAGP from ClinVar; IAGP PMID:15496426; 4 more
- PTGER3 (prostaglandin E receptor 3): IAGP PMID:17496729; IAGP PMID:20587336
- PTGER4 (prostaglandin E receptor 4): IAGP PMID:17496729; IEP PMID:26747755
- PTGIR (prostaglandin I2 receptor): EXP from CTD PMID:20485159; IAGP PMID:17496729
- PTGS2 (prostaglandin-endoperoxide synthase 2): EXP from CTD PMID:16502481; IEP PMID:9487340
- SPINK5 (serine peptidase inhibitor Kazal type 5): IAGP PMID:22570283
- TAP2 (transporter 2, ATP binding cassette subfamily B member): IAGP PMID:21796142
- TBX21 (T-box transcription factor 21): EXP from CTD PMID:16502481; IAGP from ClinVar PMID:25741868 | susceptibility, IAGP PMID:15806396
- TBXA2R (thromboxane A2 receptor): EXP from CTD PMID:16502481; IAGP PMID:17496729 | susceptibility, IAGP PMID:15898979

Shown not to apply (4):
- PTGDR (prostaglandin D2 receptor): no association, IAGP PMID:17496729
- PTGER2 : no association, IAGP PMID:17496729; IAGP PMID:20587336
- PTGER3 : no association, IAGP PMID:20587336
- PTGFR (prostaglandin F receptor): no association, IAGP PMID:17496729

Further genes annotated to more specific terms (1):
NOS2

Disease: aspirin-induced respiratory disease
An intrinsic asthma that is characterized by severe and prolonged airway obstruction after the ingestion of aspirin or other non-steroidal anti-inflammatory drugs.
Identifier: DOID:0080822
Synonyms: AERD; aspirin exacerbated respiratory disease; aspirin-induced asthma; Aspirin Induced Asthmas; Aspirin Induced Asthma Syndrome; Aspirin-Induced Asthma Syndromes
Parent terms: is a drug allergy; is a intrinsic asthma
Child terms with annotated genes: asthma, nasal polyps, and aspirin intolerance (4)
